Organism: Homo sapiens
Source: ChEA3 tissue library, liver
Content: genes co-expressed with the factor in samples of this tissue

Co-expressed genes (300):
MRPL45P1, HMGN2P13, RFPL4AP3, RP11-959F10.4, AC096553.5, SLC7A15P, VDAC2P1, BIRC8, SLC66A2P1, MTND4P2, PNPT1P2, KRTAP26-1, OR11G2, MTND6P20, RP11-228G3.1, MSANTD2P1, RP11-101B14.4, RP11-321E2.6, OR6C5P, RP11-162D9.1, RP11-429P7.1, YME1L1P1, TRBV21OR9-2, OR51N1P, RP11-59E19.3,
RP11-1217F2.20, MTCYBP20, SLC25A5P9, FABP3P2, MTND4LP2, RP11-96J19.4, C1orf87, RP11-598F17.2, RP11-629P16.1, VN1R79P, VN1R74P, SIGLEC28P, RP11-529A4.15, RPS27P5, RP11-1114A5.6, BDP1P, OR8S21P, OR4D5, RP11-126F18.2, SALL4P5, CYCSP8, RP11-723C11.2, RP11-429O2.1, PGAM4P2, UBE2CP4,
CTC-360J11.7, IMMP1LP2, PSAT1P4, ECM1P2, BCAR1P1, RP11-60C6.3, RP11-399D15.1, GM2AP1, TAAR9, DPPA5P1, SLX9P3, OR4U1P, FABP5P10, RPL12P39, RP11-313I2.8, U66059.29, POTEB, EEF1DP8, AF121897.4, MTND3P13, RP11-72M10.7, AC092628.3, NEUROG1, CCND3P2, PPIAP27,
RPL23P11, PRELID3BP8, RP11-737G21.1, CTD-2315A10.2, RP11-359B20.1, ACTL7B, RP11-651J20.1, MTND3P10, GPR151, HNRNPA1P17, OR4K2, EIF1P2, RP11-803A13.1, GRAMD4P2, TMEM114, RP1-140K8.3, PSMD12P1, RP11-195C7.2, MTCO2P31, CFL1P8, TUBB8P8, RP5-1053E7.2, IGHV3OR16-6, NDUFS5P5, H2BC1,
RP11-573G6.2, BCRP5, AIFM1P1, RP11-96K14.1, MTATP6P31, SDAD1P3, AC098614.1, NF1P9, RPL31P59, CENPIP1, HNRNPKP5, PRDX2P1, DEFB108B, RP11-244F12.1, RP1-69B13.2, OR6S1, RP11-66N5.2, CUL1P1, RP13-977E11.1, RP11-557F20.2, RP11-748H22.1, NF1P2, NDUFA5P10, CNGA4, MRPL2P1,
PGBD4P8, WFDC9, PRSS59P, RP11-702C7.1, CTD-2313N18.8, OR5A1, RPL23AP73, EEF1DP6, CTC-278L1.1, SLC9A3P2, RPSAP43, CYCSP1, AC104651.2, SEPTIN14P1, TBC1D3P7, TXNP1, RPSAP40, IL36A, OR10AD1, RP11-707M1.1, FAM197Y6, RP11-321A17.3, RPP40P1, MTND3P2, OR9A3P,
RPS20P23, USP8P1, RP3-477M7.6, DPRXP5, NMBR, RP11-247I13.6, IGLJCOR18, MTND2P23, RPS10P18, SIGLEC18P, AC015922.5, OR6M1, TARDBPP2, RP11-626K17.5, RP11-123C5.5, RP3-450M14.1, MEP1AP4, CELA1, RP11-458F8.3, SLC25A51P3, RP11-446H18.1, FCF1P3, AC002553.4, RP11-439A17.5, CTD-2552B11.3,
RP11-216L13.16, MTCO3P31, SPAG11B, AP000648.3, LYPLA1P3, TRBV20OR9-2, OR2AJ1, RAP1BP1, VPS35P1, H4C7, RP11-140C5.3, MTATP6P27, RP11-147I11.1, RP11-325K19.2, RPS4XP8, RP1-69E11.3, RP11-731C17.1, HMGN1P18, AC020983.5, RP11-597A11.4, OVCH1, H2AC2P, PSMD4P1, RP11-389O22.5, TLK1P1,
NXNP1, RP4-539M6.18, IFNW1, RP11-137N23.1, RPL30P13, PTMAP3, TRBV26, CTD-2146O16.1, AC087499.7, NMNAT1P5, MTND4LP14, RPL17P33, H2AC1, AC079834.1, CH507-236L23.5, KRTAP11-1, COQ10BP2, TRBV25-1, RP11-8P13.1, AKR1B1P6, RP11-19G24.2, POTEA, MTCO3P10, ARMH2, RP11-1277H1.3,
CTD-2528L19.4, RP11-406H23.5, RP11-466G12.3, CTC-463N11.1, RP11-104C4.6, SMPD4P2, NOX3, ASS1P10, BUD13P1, MTND4P14, ARL6IP1P1, OR13D3P, TRBV4-3, GGT8P, RPL30P7, RP11-30P6.1, PHB1P10, RP11-435P24.2, VSTM2B, ENPP7P5, FAM197Y7, RP11-288C17.1, FTMT, RP11-445N18.3, RP5-891H21.5,
AC092646.2, CTB-47B8.4, TMSB4XP2, RP1-34B20.19, DEFB122, EXOC5P1, RP4-635A23.3, RP11-393K19.1, RP4-576H24.2, MUC7, AC136612.1, NPM1P18, NUTF2P3, HSD17B7P1, RP11-326L17.1, RP11-465I4.3, RP11-216N21.1, SDHCP2, OR9A1P, RSU1P1, RP11-613F22.7, MTCO1P46, RPL23AP92, RPL19P11, CCND3P1,
TMPRSS7, RP4-535B20.2, OR6R1P, RPS2P28, ATP5MC1P6, RP11-8H2.1, CD200R1L, TMPRSS11F, ANKRD62, GRM1, RPL23AP10, AL022578.1, RP11-49E18.1, HSPE1P16, C1orf141, GPX6, B3GALNT1P1, GOLGA8O, CTC-398G3.1, MCHR2, RP11-93I21.2, CTC-281F24.2, FAM197Y8, TMEM196, CSN1S1

Transcription factor: ZNF728 (zinc finger protein 728)
